# cap-dependent translation initiation factor activity

Organism: Sus scrofa
Source: Gene Ontology annotations
Aspect: molecular function
Evidence codes: IEA electronic annotation

A translation initiation factor activity that enables the recognition and binding to the 7-methylguanosine cap structure at the 5' end of eukaryotic mRNAs, promoting ribosome recruitment and assembly and translation initiation in a cap-dependent manner.

Genes annotated directly (1):
- EIF2S1 (eukaryotic translation initiation factor 2 subunit alpha): enables, IEA

Identifier: GO:0160296
Parent terms: is a translation initiation factor activity
